Organism: Danio rerio
Source: Gene Ontology annotations
Aspect: molecular function
Evidence codes: IBA biological aspect of ancestor; IEA electronic annotation

Genes annotated directly (1):
- sumf1 (sulfatase modifying factor 1): enables, IEA; IBA

GO term: formylglycine-generating oxidase activity
Catalysis of the reaction: A [sulfatase]-L-cysteine + O2 + 2 a thiol = a [sulfatase]-3-oxo-L-alanine + hydrogen sulfide + a disulfide + H2O.
Identifier: GO:0120147
Parent terms: is a oxidoreductase activity, acting on a sulfur group of donors, oxygen as acceptor
